Organism: Mus musculus
Source: miEAA, GO Annotations indirect mature

microRNAs (8):
- mmu-let-7b-5p
- mmu-miR-17-5p
- mmu-miR-3059-5p
- mmu-miR-3067-5p
- mmu-miR-3102-3p
- mmu-miR-692
- mmu-miR-703
- mmu-miR-706

microRNA set: hydrolase activity, acting on ester bonds (GO:0016788)
